Organism: Schizosaccharomyces pombe
Source: Gene Ontology annotations
Aspect: molecular function
Evidence codes: EXP inferred from experiment; IBA biological aspect of ancestor; IEA electronic annotation; ISO sequence orthology

Genes annotated directly (5):
- rmp1 (ribonuclease MRP complex subunit): enables, IEA; IBA
- tor2 (TORC1 serine/threonine protein kinase Tor2): enables, EXP PMID:37913773
- imp4 (U3 snoRNP-associated protein Imp4): enables, IEA; IBA
- rrp5 (U3 snoRNP-associated protein Rrp5): enables, ISO
- rpf1 (Brix domain-containing protein Rpf1): enables, IEA; ISO; IBA

GO term: rRNA primary transcript binding
Binding to an unprocessed ribosomal RNA transcript.
Identifier: GO:0042134
Synonyms: pre-rRNA binding
Parent terms: is a rRNA binding
